Gene list: InlB-mediated Entry Of Listeria Monocytogenes Into Host Cell R-HSA-8875360
Species: Homo sapiens
Database: Enrichr library Reactome 2022
Set type: genes taking part in a curated pathway
Resource: https://reactome.org/download-data

Genes (15):
CBL, EPS15, GRB2, HGS, RNMT, RPS27A, SH3GL1, SH3GL2, SH3GL3, SH3KBP1, STAM, STAM2, UBA52, UBB, UBC
